amphid morphology variant WBPhenotype:0000256
Caenorhabditis elegans, WormEnrichr library Phenotypes WormBase 2018

Set type: genes associated with a phenotype

Genes (15):
arl-13, chc-1, che-1, che-2, che-3, daf-10, daf-6, dyf-13, mec-1, mec-8, moag-4, osm-3, rabx-5, rme-6, vab-3
